Experimental Arthritis
Homo sapiens, Rat Genome Database disease ontology annotations

ARTHRITIS that is induced in experimental animals. Immunological methods and infectious agents can be used to develop experimental arthritis models. These methods include injections of stimulators of the immune response, such as an adjuvant (ADJUVANTS, IMMUNOLOGIC) or COLLAGEN.

Identifier: DOID:9002457
Synonyms: Adjuvant Arthritis; Arthritis, Adjuvant-Induced; Collagen Arthritides; Collagen Arthritis; Collagen-Induced Arthritides; Collagen-Induced Arthritis
Parent terms: is a arthritis; is a Animal Disease Models
Evidence codes: EXP inferred from experiment; IDA direct assay; IMP mutant phenotype; ISO sequence orthology

Genes annotated directly (238):
- A2M: ISO PMID:6163339
- ABCB1: EXP from CTD PMID:17827786; ISO PMID:17827786; ISO PMID:19152228
- ABCC6: ISO PMID:22974786
- ABCG2: ISO PMID:19152228
- ACAN: treatment, ISO PMID:25821409
- ACE: ISO PMID:20213806
- ACSL1: EXP from CTD PMID:18988084
- ACSL4: EXP from CTD PMID:18988084
- ACSL5: EXP from CTD PMID:18988084
- ADAM10 (ADAM metallopeptidase domain 10): ISO PMID:23897050
- ADAM17: ISO PMID:23897050
- ADIPOQ: EXP from CTD PMID:23326410; IDA PMID:19026984; ISO PMID:21681567
- ADK: ISO PMID:11160636
- AHCY: ISO PMID:11123369
- AHR: EXP from CTD PMID:25194622; ISO PMID:26221077 | exacerbates, ISO PMID:27032495
- AKT1: treatment, ISO PMID:22391142
- ALB: EXP from CTD PMID:20472598
- ALOX15: ISO PMID:19675173
- ANXA1: ISO PMID:10403283; ISO PMID:23267026
- ANXA2: ameliorates, ISO PMID:24819400
- AOC3: ISO PMID:16947396
- APOA4: ISO PMID:10892728
- ARRB1: ISO PMID:20965243
- ARRB2 (arrestin beta 2): ISO PMID:20965243
- ATF3: EXP from CTD PMID:40010574
- ATIC: ISO PMID:17408934
- BAX (BCL2 associated X, apoptosis regulator): ISO PMID:21199477 | treatment, ISO PMID:22978269
- BCL2: ISO PMID:21199477 | treatment, ISO PMID:22978269
- BDKRB1: ISO PMID:15001555
- BGLAP: ISO PMID:21406003
- BTK: treatment, ISO PMID:22228807; ISO PMID:32083858
- C3: ISO PMID:20051658 | treatment, ISO PMID:7347767
- C5: ISO PMID:12355496; ISO PMID:20975959
- CABIN1: IMP PMID:22275266
- CALCA (calcitonin related polypeptide alpha): EXP from CTD PMID:16690336
- CAT: EXP from CTD PMID:22450443
- CBL: treatment, ISO PMID:16984225
- CBLB: ISO PMID:16984225
- CCL2: ISO PMID:17052673; ISO PMID:18292571; ISO PMID:18726678 | treatment, ISO PMID:24583103
- CCL3: ISO PMID:17052673
- CCL5: ISO PMID:17052673; ISO PMID:9637726
- CCL7: onset, ISO PMID:17178563
- CCN1: ameliorates, ISO PMID:27653023
- CCR1: ISO PMID:14674010; ISO PMID:18608173
- CCR2 (C-C motif chemokine receptor 2): ISO PMID:16320322
- CCR5: ISO PMID:14674010 | treatment, ISO PMID:22289897
- CD28: ISO PMID:18601859
- CD4: treatment, ISO PMID:12010568; ISO PMID:15479897
- CD40: ISO PMID:20435931
- CD40LG: ISO PMID:22611405; ISO PMID:7689748 | treatment, ISO PMID:27218142
- CD44: ISO PMID:8639178
- CD46: IMP PMID:21852528
- CD59: ISO PMID:14519760
- CD69: EXP from CTD PMID:12882836
- CD80: ISO PMID:22004797
- CDC42: ISO PMID:21266780
- CDKN2A: treatment, IMP PMID:10395320
- CFH (complement factor H): ISO PMID:19828624
- CHIT1: treatment, ISO PMID:35094663
- COL2A1: EXP from CTD PMID:16200597
- CP: EXP from CTD PMID:19330884; ISO PMID:19205849
- CPOX: ISO PMID:9173682
- CRHR1: ISO PMID:17550594
- CRP: EXP from CTD PMID:19330884
- CSF1: ISO PMID:32510872
- CSF1R: treatment, ISO PMID:18434589
- CSF3: treatment, IDA PMID:12742377
- CSK: ISO PMID:10411542
- CTLA4: IMP PMID:7543497 | treatment, ISO PMID:22354915
- CTSB: ISO PMID:17195213
- CTSK: ISO PMID:15353610
- CTSS: ISO PMID:21439785
- CX3CL1: ISO PMID:11465708
- CX3CR1: ISO PMID:11465708; ISO PMID:17123734
- CXCL1: ISO PMID:19096963
- CXCL5: severity, ISO PMID:10358204
- CXCL6: severity, ISO PMID:10358204
- DDR2: ameliorates, ISO PMID:24819400
- DHODH: ISO PMID:15182735
- DNASE2: ISO from CTD PMID:20974942
- DNMT1: EXP from CTD PMID:25194984
- DRD1: ISO PMID:23762129 | treatment, ISO PMID:23762129
- DRD2: ISO PMID:23762129 | treatment, ISO PMID:23762129
- EDN1: ISO PMID:22249931
- EGFR: EXP from CTD PMID:7589090
- ESR1 (estrogen receptor 1): treatment, ISO PMID:20112355
- ESR2: ISO PMID:16269464
- F2: ISO PMID:21436072
- F2R: severity, ISO PMID:19674841
- F2RL1: ISO PMID:12511586
- FASLG (Fas ligand): treatment, ISO PMID:22354915
- FCGR1A: IMP PMID:16670289; ISO from CTD PMID:12875993; ISO PMID:32510872
- FCGR2A (Fc gamma receptor IIa): ISO PMID:16623928 | onset, ISO PMID:18354234
- FCGR2B: ISO PMID:23341540
- FGF8: ISO PMID:18699993
- FGFR1: ISO PMID:22833219
- FLT1: ISO PMID:19180491
- FLT3: ISO PMID:10857786
- FOS: treatment, ISO PMID:24186846
- FOXP3: ISO PMID:23643080 | treatment, ISO PMID:29264841
- GJA1: ISO PMID:23165424
- GLI1: treatment, ISO PMID:25821409
- GPI: IDA PMID:23911657
- GRIN1: ISO PMID:24206074
- GRIN3A: ISO PMID:24206074
- GRK2: ISO PMID:28653218 | disease progression, ISO PMID:28349925 | treatment, ISO PMID:28631356; ISO PMID:29473135
- GRN: ISO PMID:21393509
- GSK3B: EXP from CTD PMID:16713974
- GUSB: treatment, ISO PMID:827200
- HAVCR2: ISO PMID:25264706
- HDAC6: treatment, ISO PMID:23541634
- HIF1A: treatment, ISO PMID:21679445
- HLA-DRB1: IMP PMID:19950279; IMP PMID:21665435
- HMGB1: ISO PMID:12384917
- HMGCR: ISO PMID:17119970
- HP (haptoglobin): ISO PMID:12801280; ISO PMID:15899029
- HSPD1: ISO PMID:10882416; ISO PMID:15529360
- IFNG: EXP from CTD PMID:19203382; ISO PMID:12412757; ISO PMID:7774621
- IGF1: ISO PMID:19246225
- IGFBP3: ISO PMID:14642797
- IKBKB: ISO PMID:19652024 | treatment, ISO PMID:21087862
- IKBKG: treatment, ISO PMID:16684367
- IL10: EXP from CTD PMID:20974942; IDA PMID:15270736; ISO PMID:19169271; 1 more | treatment, ISO PMID:22052031; ISO PMID:23140046
- IL13 (interleukin 13): EXP from CTD PMID:10444273; IDA PMID:17665443 | treatment, ISO PMID:11860705
- IL15: IMP PMID:20188418
- IL17A (interleukin 17A): EXP from CTD PMID:20974942; ISO PMID:20925596; ISO PMID:23377547 | treatment, ISO PMID:21194185; ISO PMID:30851579
- IL17F: treatment, ISO PMID:30851579
- IL18: ISO PMID:15147345 | disease progression, ISO PMID:19096963
- IL1A: ISO PMID:19169271; ISO PMID:20379758
- IL1B: EXP from CTD PMID:19330884; ISO PMID:21557995; ISO PMID:23140046 | treatment, ISO PMID:24028507; ISO PMID:29408684
- IL1RN: IDA PMID:15270736; IDA PMID:23006786; ISO PMID:10921508; 1 more | treatment, IMP PMID:12727108
- IL2: ISO PMID:19169271 | treatment, ISO PMID:2492102
- IL20: ISO PMID:20722035
- IL2RA: ISO PMID:17928458
- IL33: EXP from CTD PMID:20472598
- IL33R: EXP from CTD PMID:20472598
- IL4: EXP from CTD PMID:10444273; ISO PMID:16869003 | treatment, IDA PMID:23972727; ISO PMID:23140046
- IL6: EXP from CTD PMID:20131233 | treatment, ISO PMID:10381487; ISO PMID:23503893; ISO PMID:24028507; 1 more
- IL6ST: IDA PMID:20626857
- ITGA4: treatment, ISO PMID:12969328
- ITGB2 (integrin subunit beta 2): ISO PMID:8881759
- ITGB3: ISO PMID:16869003
- JAG1: ISO PMID:19265135
- JAK1: treatment, ISO PMID:29452839
- JAK2: treatment, ISO PMID:22339472; ISO PMID:22800927; ISO PMID:23711144
- JAK3: treatment, ISO PMID:18234077; ISO PMID:21434883; ISO PMID:25762693
- KCNN4: ameliorates, ISO PMID:25131209
- KLKB1: ISO PMID:22739815; ISO PMID:9783057
- KNG1: ISO PMID:1996642
- KYAT1: ISO PMID:16984225
- LEP: EXP from CTD PMID:15142272
- LGALS3: ISO PMID:16507131
- MAP3K5: IMP PMID:16331767
- MIF: ISO PMID:10765927
- MIR146A: ISO PMID:22660635
- MIR152: EXP from CTD PMID:25194984; ISO PMID:25194984
- MIR23B: ISO PMID:22660635 | treatment, ISO PMID:22660635
- MIR26A1: EXP from CTD PMID:24423102
- MMP1: ISO PMID:21108488; ISO PMID:21288455; ISO PMID:24011916
- MMP13: treatment, ISO PMID:11435459; ISO PMID:24244039
- MMP3: EXP from CTD PMID:20974942; ISO PMID:20703013; ISO PMID:24244039 | treatment, ISO PMID:21679445; ISO PMID:24011916; ISO PMID:24244039
- MMP9: ISO PMID:17463159
- MPO: EXP from CTD PMID:22450443
- MT-ATP8: susceptibility, ISO PMID:19759059
- MTOR: treatment, ISO PMID:22391142
- MYD88 (MYD88 innate immune signal transduction adaptor): ISO PMID:20131263
- MYOD1 (myogenic differentiation 1): treatment, ISO PMID:23781298
- MYOG: treatment, ISO PMID:23781298
- NCF1: severity, ISO PMID:12461526
- NOD2: ISO PMID:20131263; ISO PMID:21424514
- NOS2: ISO PMID:12826065; ISO PMID:21880869
- NOS3: treatment, ISO PMID:29337196
- NPSR1: treatment, ISO PMID:24884567
- NQO1: severity, ISO PMID:16905546
- NR1H2 (nuclear receptor subfamily 1 group H member 2): ISO PMID:21859686
- NR1H3: ISO PMID:21859686
- NR3C1: treatment, ISO PMID:30967782
- NRAS (NRAS proto-oncogene, GTPase): ISO PMID:18706093
- NTS (neurotensin): ISO PMID:8518953
- ORM1 (orosomucoid 1): ISO PMID:16166348
- P2RY12: ISO PMID:22028806
- PAM (peptidylglycine alpha-amidating monooxygenase): ISO PMID:17138865
- PARP1 (poly(ADP-ribose) polymerase 1): severity, ISO PMID:16356201
- PDYN: treatment, ISO PMID:25102697
- PECAM1: ISO PMID:21982514; ISO PMID:22548760 | severity, ISO PMID:14613294
- PGF: ISO PMID:19180491
- PIK3CD: ISO PMID:18412166
- PIK3CG: ISO PMID:18412166; ISO PMID:20374644
- PLAU: ISO PMID:20973954
- POMC: treatment, ISO PMID:25102697
- PRDM1: EXP from CTD PMID:36181686
- PRKAA1: EXP from CTD PMID:40010574
- PRKAA2: EXP from CTD PMID:40010574
- PTCH1: treatment, ISO PMID:25821409
- PTGER2: disease progression, ISO PMID:11207665 | treatment, ISO PMID:29473135
- PTGER4: EXP from CTD PMID:18287210 | disease progression, ISO PMID:11207665 | treatment, ISO PMID:18287210; ISO PMID:20423341; ISO PMID:29473135
- PTGES: ISO PMID:12707354
- PTGES3: ISO PMID:12707354
- PTGIR: disease progression, ISO PMID:11207665
- PTGS1: ISO PMID:22289897
- PTGS2: ISO PMID:18758904; ISO PMID:21765105; ISO PMID:22289897
- PTPN22: ISO PMID:24998229
- RAG2 (recombination activating 2): EXP from CTD PMID:20974942
- S100A8: ISO PMID:8343166
- S100A9: ISO PMID:8343166
- SAA1: EXP from CTD PMID:15944321
- SERPINC1: ISO PMID:22781611
- SFRP4: EXP from CTD PMID:25194984
- SHH: treatment, ISO PMID:25821409
- SLC11A1: severity, ISO PMID:17122779
- SLPI: ISO PMID:9744360 | treatment, ISO PMID:10449524
- SMAD3 (SMAD family member 3): treatment, ISO PMID:28501981
- SMO: treatment, ISO PMID:25821409
- SOCS3: ISO PMID:16507131
- SPN: ISO PMID:7927732
- STAT1: EXP from CTD PMID:15188379; ISO PMID:14674010
- STAT3: EXP from CTD PMID:15188379 | treatment, ISO PMID:23711144
- TAC1: EXP from CTD PMID:9259450
- TGFB1: ISO PMID:29763498
- TGFBR2: ISO PMID:9010265
- THBD: ISO PMID:16879225
- TIMP4 (TIMP metallopeptidase inhibitor 4): ISO PMID:12483743
- TJP1: ISO PMID:18848892
- TLR2: ISO PMID:20131263; ISO PMID:21725847 | treatment, ISO PMID:30841475; ISO PMID:32186105; ISO PMID:32945496
- TLR3: ISO PMID:20500834
- TLR4: treatment, ISO PMID:30841475
- TNF: EXP from CTD PMID:19203382; ISO PMID:19169271; ISO PMID:24394943 | treatment, ISO PMID:21690068; ISO PMID:23052485; ISO PMID:23140046; 2 more
- TNFRSF11B: EXP from CTD PMID:23333834; ISO PMID:16696922 | treatment, ISO PMID:24066131
- TNFRSF1A: treatment, ISO PMID:20370892; ISO PMID:21690068; ISO PMID:23052485
- TNFRSF1B: IMP PMID:21463515 | treatment, ISO PMID:21690068; ISO PMID:23052485
- TRPV2: treatment, ISO PMID:25869297
- TXNDC5: EXP from CTD PMID:23326410
- TYMP: EXP from CTD PMID:39732205
- VEGFA: EXP from CTD PMID:26221077
- VIM (vimentin): ISO PMID:7516431
- VIP: ISO PMID:19055696; ISO PMID:21998117
- XDH: ISO PMID:25870945
- XYLT1: ISO PMID:19001053
